Organism: Homo sapiens
Source: ChEA3 tissue library, innate immunity
Content: genes co-expressed with the factor in samples of this tissue

Co-expressed genes (300):
C1QTNF2, RP11-536C10.12, ARIH2OS, CTC-308K20.3, SELENOV, CPLX4, IGFL2, PNLIPRP1, AZGP1, RP11-266K4.1, WI2-89927D4.1, RPS3AP39, ACKR2, SNX29P2, PRDM14, BOLA2P2, SLC13A4, ANKRD7, AL022578.1, USP9YP4, CYP2B7P, RP11-388G3.1, GOLGA8G, SLC6A11, DEFB108B,
RP11-732A19.1, RP11-638I8.1, ADARB2, KCNH5, AC016582.2, SPIN2A, AGBL4, RPSAP39, ZIK1P1, SLC38A8, UGT2B4, UPK1A, RP11-362I1.2, DNAH2, LYRM7, CCDC33, SLC15A1, SNTG2, TNS4, NOTO, RP11-515E23.1, AC017035.2, RP11-78F17.3, ACNATP, RP11-115M14.1,
ZNF98, ATP6V0CP3, RP11-320P11.1, AC004980.10, RP11-162I7.2, RP11-712B9.5, BUD13P1, OR5C1, RP11-662B19.1, UNGP3, BRI3P1, CTD-2290P7.1, CLCN3P1, IGHV1-18, AC114812.9, TAS2R50, HSD17B13, RP11-252A24.8, AKNAD1, RP11-68I18.2, CH17-39B16.5, TRIM80P, MED28P7, RP11-294C11.5, ZNF415P1,
RP11-335F8.2, DEPDC4, ZNF300P1, MSMP, MYCBPAP, RP11-727A23.8, RPS3P7, GOLGA8F, CTC-543D15.1, RP11-429P3.2, HMGN2P19, RP11-1H15.1, OLAH, RP11-113A11.1, AC096921.2, RP11-754I20.3, DNAAF6, IGLV2-14, CTD-2158P22.1, ADH7, EIF4BP5, SMPD4P1, FAM178B, UBA52P6, LMO7DN,
SCLY, OR7A5, KCNG4, TOMM20P4, FXYD7, CICP7, HNRNPA3P7, OR10V3P, RPL21P129, KIF19, RP13-488H8.1, PLPP2, RPSAP21, HMGN2P20, SPDYE17, CYP4F8, RORC, CTD-2102P23.1, RP11-407P2.1, RP11-218F4.2, LGALS9DP, CLDN4, RP1-43O17.2, ALKAL2, ZBED8L,
DUX4L35, AC011933.2, ZG16, ZNF383, FAM153A, RPL36AP26, CASP16P, MRPS18AP1, RP11-814E24.3, GTF2IP14, RP11-1264N5.1, MTCO3P4, ORC2, CSNK1G2P1, FBLN7, RPL7P6, IGHV5-78, GARIN3, RP11-7G12.1, RPSAP54, ZNF665, CCT7P1, ZNF835, ARHGAP42P4, SIM2,
MRLN, HNF4A, CNGA3, GAGE2E, ST13P4, VDAC1P8, SRARP, PCDHGA9, RP11-111M22.2, EPHX4, CTD-2014N11.3, SCRG1, ZNF875, NOS1, GLB1L3, PRSS27, SLC52A1, SLC6A20, PRR5-ARHGAP8, WDR93, SLC6A4, PCDHGA8, YTHDF2P1, FBXO24, BPHL,
MRPS23, C2orf81, GOLGA6L22, KRT18P55, AC016142.1, AC104981.1, AL133335.1, AC078974.2, HNRNPA3P15, LMOD3, SLC25A24P1, RP11-169L17.3, LRRC74BNL, C14orf93, ALDH8A1, NEIL1, CH17-39B16.1, TRPC3, RP11-820K3.3, RP1-217P22.2, FAM90A2P, ODAD2, RPL7AP4, LRRC74B, C5orf63,
REXO1L12P, WFDC1, AC073465.3, CTRC, RP11-796G6.1, NPY6RP, KIF6, QNG1, PATL2, FBXL18, AC008914.1, RP11-578F21.4, SYT12, MUCL3, RAD18, LRRC2, RP11-98J23.2, HMGB1P47, TAS2R4, NANOG, IGHV1-69, RBMX2P5, RP11-759F5.1, METTL21A, ZNF829,
RP5-1000K24.2, CA5A, GCNT3, ZNF233, AC096582.9, PSAPL1, MYH7B, ZNF774, BMS1P22, IGLL5, RPS26P3, OPRD1, PCDHB1, NRL, KRT26, ZNF585B, PGF, OR7E83P, AC002429.5, LGALS9B, PDE11A, SAG, SIGLEC8, BP-2171C21.2, CFAP74,
RPS10P16, POLN, NAP1L6P, CYP1A2, NEK5, CFAP221, MYO18A, FAM221A, CMB9-22P13.1, METTL8, TUBA5P, CFAP97D1, RP11-193E15.4, AC074141.3, SLC35G3, LA16C-13E4.3, MMS22L, CYP2B6, PRELID2, G6PC1, MOG, RP11-183G22.1, EFCAB6, TSPAN10, PCDH11Y,
KCNJ6, FAM197Y9, ST13P6, KLHL14, PIEZO1P2, PIPSL, PLA2G6, TMPRSS11B, DUXAP7, ATP6V0A4, LYPD5, DNAJC22, ZNF385B, RAD51L3-RFFL, RAET1E, HOXB13, RP1-274L7.4, ZNF527, RP11-583F2.1, RP11-389O22.5, TMEM105, DENND2C, FGFR2, GSTT4, GUSBP3

Transcription factor: NANOGNB (NANOG neighbor homeobox)
